Organism: Rattus norvegicus
Source: Gene Ontology annotations
Aspect: cellular component
Evidence codes: IEA electronic annotation; ISO sequence orthology; ISS sequence or structural similarity

Genes annotated directly (3):
- Appl2 (adaptor protein, phosphotyrosine interacting with PH domain and leucine zipper 2): located in, IEA; ISO
- Mtmr4 (myotubularin related protein 4): is active in, ISO
- Rab31 (RAB31, member RAS oncogene family): located in, ISS; IEA; ISO

GO term: early phagosome membrane
The lipid bilayer surrounding an early phagosome.
Identifier: GO:0036186
Synonyms: early phagocytic vesicle membrane
Parent terms: is a phagocytic vesicle membrane; part of early phagosome
